# Primary lateral sclerosis

Organism: Homo sapiens
Source: Enrichr library Rare Diseases AutoRIF ARCHS4 Predictions
Set type: genes associated with a disease
Resource: https://amp.pharm.mssm.edu/geneshot/

Genes (200):
ABCC1, ABCD1, ABHD12, ABR, ACIN1, ACP2, AGPAT3, AKT1, AKT1S1, ALDH4A1, ANAPC2, ANKRD52, AP1B1, AP3D1, APH1A, APLP2, APOC1, ARAP1, ARHGEF10L, ARHGEF11, ARHGEF2, ARL8A, ATRN, ATXN7L3, BAG6,
BLTP2, BSG, C1QA, C1QC, C4A, C8A, C8B, CALR, CAPNS1, CAPZB, CARM1, CCAR2, CD163, CD68, CD81, CDC42BPB, CEBPB, CENPB, CERS2, CHMP4B, CLCN7, CLPTM1, CLUH, CMTR1, CREG1,
CTSB, CTSD, CTSZ, CYFIP1, CYP27A1, DHX38, DLST, DNAJC5, DNM2, EHBP1L1, EIF4G1, EPHX1, ERF, FAM168B, FAM20C, FCGRT, FLII, FURIN, GAA, GAK, GANAB, GLUD1, GNAI2, GNB1, GNB2,
GNS, GRINA, GRN, HDLBP, HIRA, HNRNPUL1, IGF2R, ILRUN, INF2, INPPL1, INTS1, ISY1-RAB43, ITIH1, ITIH4, KDM5C, KHSRP, KIF1C, KLF16, LAMP1, LASP1, LONP1, LRP1, LRRC59, MAFG, MAN2B1,
MAPKAPK2, MAT1A, MGAT1, MGAT4B, MINK1, MOGS, MYH9, MYO9B, NACC1, NACC2, NAGLU, NCOR2, NDST1, NELFB, NEURL4, NFE2L1, NINJ1, NOMO1, NOMO2, NOP9, NUCB1, OGDH, OGFR, OSGIN1, P4HB,
PACSIN2, PFKFB3, PHRF1, PKM, PLD3, PLEKHM2, PLEKHO2, PNPLA6, POR, PPIF, PPP1R12C, PPP1R9B, PPP3R1, PPP6R1, PPP6R2, PRKACA, PRKCSH, PRPF19, PRRC2A, PSAP, PTPA, PXDC1, RAB35, RAB5C, RAPGEF1,
RRBP1, RXRA, SART1, SBF1, SBNO2, SCAF1, SDF4, SEC61A1, SENP3, SEPTIN9, SH3BP5L, SIRPA, SLC15A3, SLC39A7, SLC4A2, SLCO2B1, SMG5, SPHK1, SRC, SRXN1, STAB1, STEAP3, SUPT5H, SUPT6H, SZRD1,
TAOK2, TBC1D9B, TFE3, TLN1, TMBIM1, TMEM127, TMEM63B, TNIP1, TNS3, TOM1, TPCN1, TPD52L2, TRIM25, TRIP10, TTYH3, U2AF2, UPF1, USF2, USP19, VAC14, WDR1, WDR81, XAB2, ZC3H7B, ZDHHC5
